Organism: Homo sapiens
Source: Enrichr library Jensen TISSUES
Set type: genes or proteins expressed in a tissue or cell type
Resource: http://tissues.jensenlab.org/

Genes (34):
- BMP2 (bone morphogenetic protein 2)
- BMP4 (bone morphogenetic protein 4)
- CDH17 (cadherin 17)
- CHRD (chordin)
- CTNNB1 (catenin beta 1)
- CYP26A1 (cytochrome P450 family 26 subfamily A member 1)
- ELAPOR2 (endosome-lysosome associated apoptosis and autophagy regulator family member 2)
- FGF8 (fibroblast growth factor 8)
- FOXD4L1 (forkhead box D4 like 1)
- FOXH1 (forkhead box H1)
- GBX1 (gastrulation brain homeobox 1)
- GSC (goosecoid homeobox)
- H2AC20 (H2A clustered histone 20)
- HOXD1 (homeobox D1)
- LHX1 (LIM homeobox 1)
- MEIS3 (Meis homeobox 3)
- MYOD1 (myogenic differentiation 1)
- NOG (noggin)
- NUP62CL (nucleoporin 62 C-terminal like)
- OTX2 (orthodenticle homeobox 2)
- PITX2 (paired like homeodomain 2)
- PKDCC (protein kinase domain containing, cytoplasmic)
- RFTN2 (raftlin family member 2)
- SHH (sonic hedgehog signaling molecule)
- SMAD5 (SMAD family member 5)
- SOX17 (SRY-box transcription factor 17)
- TBX6 (T-box transcription factor 6)
- TCF15 (transcription factor 15)
- WNT1 (Wnt family member 1)
- WNT11 (Wnt family member 11)
- WNT3 (Wnt family member 3)
- ZCCHC24 (zinc finger CCHC-type containing 24)
- ZIC2 (Zic family zinc finger 2)
- ZNF503 (zinc finger protein 503)

Gene list: Gastrula
